chronological lifespan: decreased (resveratrol)
Saccharomyces cerevisiae S288C, Saccharomyces Genome Database phenotype annotations

Parent terms: is a chronological lifespan: decreased

Genes whose perturbation gives this phenotype (2):
- CTT1 (catalase T): null, classical genetics, glucose (5%), reduction in CLS of the null mutant relative to wt grown in 5% glucose and treated with 100 or 1000  PMID:34693568
- YAP1 (DNA-binding transcription factor YAP1): null, classical genetics, glucose (5%), reduction in CLS of the null mutant relative to wt grown in 5% glucose and treated with 100 or 1000  PMID:34693568
